Organism: Drosophila melanogaster
Source: TransmiR v3, ChIP-seq

Level 1: binding at a predicted promoter (21):
- dme-mir-1001
- dme-mir-1013
- dme-mir-1015
- dme-mir-10404
- dme-mir-11
- dme-mir-2493
- dme-mir-33
- dme-mir-4914
- dme-mir-4942
- dme-mir-4949
- dme-mir-4951
- dme-mir-4953
- dme-mir-4960
- dme-mir-4962
- dme-mir-4977
- dme-mir-4981
- dme-mir-9377
- dme-mir-9380
- dme-mir-965
- dme-mir-967
- dme-mir-998

Transcription factor: mago (mago nashi)
